Compound: PD183051
Species: Homo sapiens
Database: Probes & Drugs

Targets (11):
- HDAC5 (histone deacetylase 5): cellular pActivity 7.7
- HDAC6 (histone deacetylase 6): cellular pActivity 7.7
- HDAC3 (histone deacetylase 3): cellular pActivity 7.7
- HDAC7 (histone deacetylase 7): cellular pActivity 7.7
- HDAC9 (histone deacetylase 9): cellular pActivity 7.7
- HDAC1 (histone deacetylase 1): cellular pActivity 7.7
- HDAC2 (histone deacetylase 2): cellular pActivity 7.7
- HDAC11 (histone deacetylase 11): cellular pActivity 7.7
- HDAC4 (histone deacetylase 4): cellular pActivity 7.7
- HDAC10 (histone deacetylase 10): cellular pActivity 7.7
- HDAC8 (histone deacetylase 8): cellular pActivity 7.7
